# perinuclear endoplasmic reticulum lumen

Organism: Candida albicans SC5314
Source: Gene Ontology annotations
Aspect: cellular component
Evidence codes: IEA electronic annotation

The volume enclosed by the membranes of the perinuclear endoplasmic reticulum.

Genes annotated directly (1):
- KAR2 (Hsp70 family ATPase): located in, IEA

Identifier: GO:0099020
Parent terms: is a endoplasmic reticulum lumen; part of perinuclear endoplasmic reticulum
